Transcription factor: NR1I3 (nuclear receptor subfamily 1 group I member 3)
Species: Homo sapiens
Database: ChEA3 tissue library, circulatory
Content: genes co-expressed with the factor in samples of this tissue

Co-expressed genes (300):
RP11-77H9.1, SLC26A8, RP11-333E13.4, NMUR1, SLC19A4P, GRM6, FAM161A, RP11-44D5.1, APOBEC3A, RP11-819M15.2, CIBAR1P2, HSPE1P10, PDE6B, PRSS40A, LRG1, AC009967.3, ARHGAP42P4, ING3, NPAP1P2, RBFOX3, MTND1P10, TMEM169, CDH3, FABP2, PTK6,
MKRN9P, CDH17, PRLHR, RP1-34L19.1, LRRC36, PGCKA1, LRRC74BNL, INGX, HSH2D, ATP1A4, AC012454.4, MAP3K15, NLRP12, G6PC1, NIFKP4, CHRNB4, RPS6P20, HSD17B13, C1orf56, CLNK, NME6, CRIPTO, OR1AB1P, GP2, ARL5C,
S1PR5, FAM153CP, ELAC1, ODAPH, PTPRCAP, EMC3-AS1, KRT42P, HNRNPA1P40, RP11-350G24.2, RP11-680E19.1, AL354828.1, HSPB9, AC136289.1, GPATCH2, PNLIPP1, CFAP107, FAM161B, NEK5, LDHBP1, GSTT4, EID2B, CXCR2, RP11-1348G14.1, SPATA31C1, ELOCP33,
AC005154.7, RP11-270M14.1, DZANK1, RBM22P2, FAM120AOS, ACSL6, RP5-859M6.1, TMEM107, AL354828.2, FMO9P, WIPF3, RP11-730A19.5, TEX14, RPL34P27, TBC1D27P, IL40, H3-5, ZNF90P3, NANOGP1, FUT2, RAB2B, AC004953.1, METTL21EP, ZNF649, C9orf78,
RP11-229P13.2, RP11-624J6.2, RPS12P26, GBP6, PTMAP5, MAP1LC3C, PIWIL2, APOBEC3G, RP5-1099D15.1, PRDX1P1, BCL2L15, CTB-134H23.3, AC008753.3, SLC36A3, HAP1, RPL35P4, SMIM31, RPL9P3, SIGLEC14, TENT5C, STX1B, LMNTD1, LRRC37A9P, CTC-539A10.7, GDF9,
CTD-3035D6.1, RHBG, RP11-2I17.1, RPL21P106, HECW1, CTC-543D15.1, RP11-483G21.3, B3GNT6, EXD1, LRRD1, TSSC2, DERL2, RPL34P34, DNAJC5B, RPL30P4, RNF222, RP11-124D2.7, B3GAT2, LGSN, UBE2Q2P1, ZSWIM7, FAM9B, ARID3B, RPL21P122, RP5-961K14.2,
PTMAP2, TPTE2P2, RPL7P32, CTD-3105H18.14, SLC51A, CTRC, H3P36, MTCO2P22, HMGB1P19, PCDH11X, RP11-325O24.5, SKAP1, CD96, TPTE2P6, SHC1P2, RP11-613M5.2, RP13-444K19.1, SLC18A2, RP11-93O17.2, RP11-289K10.1, RPS19P3, GNG4, EME1, DNAAF1, RP11-266I3.1,
COIL, RPS19P1, ESRRB, RP3-417G15.1, RP11-57C19.2, FDXACB1, MYH3, TMEM150B, TASL, CXCR6, CRLF2, RP11-290O12.1, KLHL30, NCF1, EIF1P7, RAMAC, RPS15AP1, TNIP3, NDE1P2, TXNP4, MS4A2, ADARB2, RPSAP21, HOATZ, CALM1P2,
ZNF624, RPS15AP17, RP11-283C24.2, RP11-467I20.3, CSNK2A3, CD2, RPL27AP5, MSANTD1, ZC3H12D, NANOS1, PACRGL, PYHIN1, SNRPFP1, RP11-515E23.1, RP11-889L3.1, RP11-247I13.3, PTMAP8, GZMA, OTUD6A, CYP17A1, PTPN22, RPS11P6, AC006042.8, BRDT, AC005480.1,
DNASE1L3, ATP5MKP1, ELOCP29, RPL37P6, CDH7, RP11-941H19.1, NKG7, RP13-15M17.1, RPL12P47, DMBX1, BATF, RUNX3, CCL5, RPL10P3, ARL6IP1P2, AP000936.1, PCDHA10, DGKB, DYNLT4, RPL23AP38, RPS20P1, PNRC2P1, GLB1L2, GRM7, AC008565.1,
NCF1B, EREG, ZNF157, CD247, AC093142.2, CNBD2, CMB9-22P13.1, HERC2P5, DNAJB7, TERB2, CTD-3066C23.1, TTLL10, TPM3P8, SYTL3, SLC12A3, RP5-875O13.6, FAM178B, RP11-388B24.4, PTMAP4, RP11-506B6.7, RP1-273G13.2, TBP, AC002075.4, CD48, RP11-102M11.1,
SLC25A44, LEKR1, AL132640.1, PVRIG, RP11-142L4.2, BIK, CAPN12, MATK, AL049794.1, RP13-198D9.4, RPS15AP18, ATP8B3, APOBEC3D, AMD1P4, RPL6P27, RP11-174N3.4, FASLG, CYCSP30, RP11-269C4.1, HERC2P8, APOF, AL355480.4, PBX4, RP5-1174J21.1, CALM1P1
